Gene list: MP_ABNORMAL_T_CELL_MORPHOLOGY
Species: Mus musculus
Database: MSigDB 2026.2.Mm, Mammalian Phenotype Ontology
Description: any structural anomaly of lymphocytes that are responsible for cell-mediated immunity and immune system regulation
Exact source: MP:0008037

Members (895):
1700016L21Rik, 2810408A11Rik, 3425401B19Rik, 5730403I07Rik, 9430015G10Rik, AA467197, Abcb1a, Abcg1, Abcg5, Abcg8, Abl1, Ace, Ackr4, Acp2, Acsl3, Ada, Adam28, Adcyap1, Adrb3, Adrm1, Aff1, Agk, Agtpbp1, Aire, Akap9,
Aldh1l2, Aldh2, Anpep, Ap1g1, Apbb1ip, Apc, Apex2, Apoe, Arb2a, Arhgap45, Arhgdia, Arhgdib, Arhgef1, Arhgef4, Arhgef6, Arid4a, Arid5a, Arid5b, Arl4d, Arpc1b, Asah1, Asb2, Asb7, Asxl1, Atad2b,
Atf2, Atm, Atp11c, B2m, B3gnt6, B4galnt3, B4galt3, Babam1, Bach2, Bad, Bahd1, Batf, Batf3, Bax, Bbc3, Bcl10, Bcl11a, Bcl11b, Bcl2, Bcl2l1, Bcl2l11, Bcl3, Bcl6, Bcl6b, Bclaf1,
Bhlhe40, Bhlhe41, Birc3, Blnk, Bmal1, Bmf, Bmi1, Bpi, Braf, Brd2, Brpf1, Bsg, Btbd1, Btbd3, Btk, Btnl1, Btnl2, Btnl6, C3ar1, C9orf72, Cacnb4, Cacybp, Cadm1, Camsap3, Card11,
Card14, Carm1, Carmil2, Casp3, Casp8, Cbfb, Cbl, Cblif, Cbx2, Ccdc86, Ccdc88b, Ccl19, Ccl2, Ccl21a, Ccl25, Ccl27a, Ccl5, Ccnb2, Ccnd3, Ccr1, Ccr10, Ccr2, Ccr4, Ccr5, Ccr6,
Ccr7, Ccr9, Cd19, Cd1d1, Cd22, Cd247, Cd27, Cd274, Cd28, Cd38, Cd3d, Cd3e, Cd3g, Cd4, Cd40lg, Cd44, Cd47, Cd48, Cd5, Cd59a, Cd5l, Cd69, Cd7, Cd70, Cd74,
Cd79a, Cd79b, Cd83, Cd84, Cd86, Cd8a, Cd8b1, Cdk6, Cdkn1a, Cdkn1b, Cdkn2a, Cdkn2c, Cds2, Cfap119, Cgrrf1, Chd2, Chd7, Chi3l1, Chst1, Chst3, Churc1, Ciita, Cimap2, Cish, Clec4a2,
Clec4g, Clec4n, Clip2, Clock, Clpp, Cmtm4, Cnpy2, Cobl, Cog6, Col10a1, Col3a1, Col7a1, Colgalt2, Copa, Coro1a, Cox14, Cpap, Cpm, Crbn, Crebbp, Crip3, Crlf2, Crtam, Csf1, Cstb,
Ctla4, Ctsd, Ctse, Ctsl, Cttnbp2, Cux1, Cxcl10, Cxcl16, Cxcr2, Cxcr4, Cycs, Cyld, Cyp27b1, Cyrib, Cytip, Dbn1, Dcaf12, Dcaf15, Dcaf5, Dck, Dclre1c, Ddit3, Def6, Dele1, Dennd1b,
Dgka, Dgkz, Diaph1, Dicer1, Dkc1, Dll1, Dmtf1, Dnajc11, Dnajc15, Dnajc3, Dnmt3b, Dntt, Dock10, Dock2, Dock8, Dph6, Dpp4, Dsg3, Duoxa2, Dusp10, Dusp14, Dusp4, Dusp5, E2f1, E2f2,
E2f4, Ebag9, Ebf1, Ebi3, Elf4, Elk4, Elmo1, Entpd1, Entpd7, Eomes, Ep300, Epm2a, Ercc6l2, Esr1, Ets1, Ewsr1, Fads1, Fam221a, Fam234b, Fam3a, Fas, Fasl, Fbn1, Fbxl3, Fbxo7,
Fbxw16, Fcmr, Fcrl2, Ffar2, Fgl1, Fgl2, Fli1, Flt3, Flt3l, Fnip1, Fos, Foxn1, Foxn4, Foxp2, Foxp3, Ftx, Fyb1, Fyn, G6pc2, Gabpa, Gadd45a, Gadd45b, Gadd45g, Galnt1, Galr2,
Gata3, Gda, Gfi1, Gimap1, Gimap3, Gimap5, Gimap6, Gk5, Gm5148, Gmds, Gnai2, Gon4l, Gpatch4, Gper1, Gpr15, Gpr15lg, Gpr174, Gpr18, Gpr83, Gpr89, Grap, Grap2, Grk6, Gt(ROSA)26Sor, H2-Aa,
H2-Ab1, H2-DMa, H2-K1, H2-M3, H2-Oa, H2-Q10, H2ax, Havcr1, Havcr2, Hax1, Hbs1l, Hcar1, Hcfc2, Hcn2, Hcst, Hells, Hhat, Hivep2, Hivep3, Hmgb1, Hmgn5, Hnrnpll, Hoxc13, Hr, Hrh1,
Htra2, Icos, Icosl, Id2, Id3, Ier3, Ifi44, Ifitm1, Ifnar1, Ifng, Ifngr1, Ifngr2, Ighg2c, Ighm, Ikbkb, Ikbkg, Ikzf1, Il10, Il13, Il13ra1, Il15, Il15ra, Il17a, Il17b, Il17c,
Il17f, Il17ra, Il17rb, Il18, Il1r1, Il1r2, Il1rl2, Il1rn, Il2, Il20rb, Il21, Il21r, Il23a, Il23r, Il25, Il27, Il2ra, Il2rb, Il2rg, Il36g, Il4, Il4ra, Il5ra, Il6, Il6st,
Il7, Il7r, Il9r, Immp2l, Ing1, Inpp5d, Irak3, Irf1, Irf2, Irf4, Irf5, Irf8, Itfg2, Itga4, Itga6, Itgad, Itgae, Itgal, Itgam, Itgb2, Itgb7, Itk, Itpkb, Jag2, Jak1,
Jak3, Kat6a, Kdelr1, Kif15, Kit, Kitl, Klf13, Klhl6, Klk10, Klrc1, Klrk1, Kmt2e, Kras, Krt1, Krtap8-1, Lag3, Lair1, Lama2, Lancl2, Lat, Lat2, Lbr, Lck, Lcp2, Lect2,
Lep, Lepr, Lgals2, Lgals3, Lgals9, Lgr5, Lig4, Lmbr1l, Lrba, Lrfn2, Lrrc8a, Lta, Ltbr, Ltn1, Ly75, Ly9, Lyg1, Lyl1, Lyn, Lyst, Magt1, Malt1, Maml1, Man2a1, Map3k14,
Map4k3, Map4k5, Mapk14, Mapk3, Mapk8, Mapk9, Marchf1, Marchf6, Mark2, Mavs, Mbd2, Mcl1, Mcm4, Mdm2, Mdm4, Mefv, Mertk, Mettl5, Mettl6, Mfng, Mfsd2b, Mgat2, Mgl2, Miga2, Mir125a,
Mir146, Mir155, Mir181d, Mkrn2, Mmp19, Mmp20, Mmp9, Mospd2, Mpg, Mpp1, Mpzl2, Mr1, Mrc1, Msi2, Msn, Mta1, Mtor, Myb, Myc, Myct1, Myd88, Mysm1, N4bp1, Nbn, Ncaph2,
Ncf2, Nckap1l, Ncoa3, Ncor1, Ncr1, Ndfip1, Ndst3, Nedd4, Nek8, Nfatc1, Nfatc2, Nfatc2ip, Nfe2l2, Nfic, Nfil3, Nfkb1, Nfkb2, Nfkbia, Nfkbib, Nfkbie, Nfkbiz, Nhej1, Nipsnap3a, Nkg7, Nkx2-3,
Nlk, Nlrc5, Nlrp1a, Nlrp3, Nmt1, Nod2, Nos2, Notch1, Notch3, Npy1r, Nr3c1, Nras, Nrbp1, Nrde2, Nrip1, Nub1, Nudcd3, Nup210, Nup98, Nwd2, Nxn, Obox7, Ociad1, P2rx5, Pag1,
Pank2, Parl, Parp1, Parvb, Patz1, Pax1, Pax5, Paxx, Pbx1, Pcgf2, Pclaf, Pcsk1, Pcsk9, Pdcd1, Pdcd1lg2, Pdgfc, Pdgfra, Pdia6, Pepd, Pgap3, Pgm3, Phf20, Pi16, Pi4ka, Pigr,
Pik3c2a, Pik3cd, Pik3cg, Pik3r1, Pip4k2c, Pip4p1, Pitx3, Pknox1, Pla2g10, Pla2g2d, Pla2g6, Plag1, Plcg2, Pld4, Plpp6, Pnp, Polb, Pole3, Pole4, Polg, Pou2af1, Ppia, Ppm1d, Ppp1r18, Ppp3cb,
Ppp5c, Prdm11, Prdx1, Prf1, Prkab1, Prkcb, Prkch, Prkcq, Prkdc, Prmt3, Prr7, Prss50, Prss54, Prss57, Psmb10, Psmb11, Psmb9, Psme3, Pstpip1, Ptcra, Ptgdr, Ptger1, Ptpn13, Ptpn2, Ptpn22,
Ptpn6, Ptpn9, Ptprb, Ptprc, Pttg1, Rabl3, Rac2, Rad50, Rag1, Rag2, Rap1gds1, Rasa3, Rasal3, Rasgrp1, Rasgrp3, Rassf2, Rassf5, Rc3h1, Reg3g, Rel, Rela, Relb, Relt, Rftn1, Rfx5,
Rgs3, Rhobtb1, Rhoh, Rigi, Rinl, Ripk1, Rnf128, Rnf168, Rnf8, Rorc, Rpl22, Rras, Rras2, Rsad2, Runx1, Runx2, Runx3, Ruvbl2, Rwdd1, Rxra, S1pr1, S1pr2, Samd3, Sash3, Satb1,
Scarf1, Scmh1, Sell, Sema4a, Sema4d, Sema5b, Serf1, Serpina3g, Serpinb9, Serpini2, Sesn1, Setd5, Sgpl1, Sgsm1, Sh2b3, Sh2d1a, Sharpin, Shcbp1, Siglec1, Siglecg, Siglech, Sik3, Sirpa, Sirt1, Sirt6,
Sit1, Skint1, Skint2, Sla, Slc1a5, Slc39a3, Slc6a4, Slco1a5, Slco4c1, Slfn2, Smad3, Smc3, Smcr8, Sms, Snai2, Snap25, Snrnp40, Socs1, Socs4, Sox13, Sox8, Sp3, Spata31f3, Spi1, Spns2,
Sppl2a, Spred1, Spta1, St14, St3gal2, St8sia1, Stat1, Stat2, Stat3, Stat4, Stat5a, Stat5b, Stat6, Stim1, Sting1, Stk17b, Stk26, Stk4, Syk, Sytl1, Tacc3, Tap1, Tap2, Tapbp, Tarm1,
Tbata, Tbk1, Tbx21, Tcf12, Tcf3, Tcf4, Tcf7, Tcirg1, Tdp2, Tespa1, Tet2, Tfap4, Tg, Tgfa, Tgfb1, Thbs1, Themis, Ticam1, Timmdc1, Tle4, Tlr2, Tlr7, Tmc6, Tmc8, Tmem126a,
Tmem127, Tmem150b, Tmem60, Tmprss6, Tnf, Tnfaip3, Tnfaip8l2, Tnfrsf11a, Tnfrsf1a, Tnfrsf1b, Tnfrsf21, Tnfrsf25, Tnfrsf8, Tnfrsf9, Tnfsf10, Tnfsf11, Tnfsf12, Tnfsf13, Tnfsf13b, Tnfsf14, Tnfsf15, Tnip1, Tnk2, Tom1l2, Tox,
Tox2, Tpp2, Tppp3, Traf2, Traf3, Traf3ip3, Traj18, Traj33, Trappc9, Trbv13-2, Trbv14, Trex1, Trgc1, Trib2, Trim30a, Trim56, Trim9, Trp53bp1, Tsc22d3, Tslp, Ttc7, Ttll11, Tusc2, Twsg1, Txnip,
Tyk2, Ubd, Ube3c, Unc13d, Unc93b1, Urah, Usp12, Usp17lc, Usp42, Vav1, Vcam1, Vdr, Vps13a, Vsig4, Vtcn1, Was, Wdr41, Wipf1, Wnt1, Wnt4, Wrnip1, Xbp1, Xcl1, Xpnpep1, Xrcc5,
Xrcc6, Ydjc, Zap70, Zbtb1, Zbtb16, Zbtb7b, Zc3h12a, Zc3h12c, Zc3h12d, Zc3h8, Zdhhc2, Zeb1, Zfp335, Zfp35, Zfp574, Zfp616, Zfp683, Zfyve16, Zranb1, Zscan10
